vertebrate eye-specific patterning
Canis lupus familiaris, Gene Ontology annotations

Early postnatal vertebrate developmental process, during which axons of retinal ganglion cells (RGCs), transmitting overlapping inputs from both eyes, segregate into distinct eye-specific non-overlapping regions in the dorsal lateral geniculate nucleus (dLGN) of the thalamus.

Identifier: GO:0150064
Synonyms: vertebrate eye-specific segregation
Parent terms: is a regionalization; part of central nervous system development; part of visual system development
Aspect: biological process
Evidence codes: IEA electronic annotation

Genes annotated directly (2):
- C1QA (complement C1q A chain): involved in, IEA
- C3 (complement C3): involved in, IEA
